# notochordal plate

Organism: Mus musculus
Source: Alliance of Genome Resources curated wild-type expression
Aspect: anatomical structure

Genes expressed here (34):
- Anxa4 (annexin A4): (TS13, immunohistochemistry) PMID:8744441
- Arhgef16 (Rho guanine nucleotide exchange factor 16): (TS11, RNA in situ) PMID:14613977
- Arl13b (ADP-ribosylation factor-like 13B): (TS11, immunohistochemistry) PMID:26494787
- Bmp7 (bone morphogenetic protein 7): (TS11, RNA in situ) PMID:9006062; (TS13, RNA in situ) PMID:10079236
- Cer1 (cerberus 1, DAN family BMP antagonist): (TS12, RNA in situ) PMID:9431803; (TS11, RNA in situ) PMID:9501024; 1 more
- Cfc1 (cryptic, EGF-CFC family member 1): (TS12, RNA in situ) PMID:11327798; (TS11, RNA in situ) PMID:11327798; 1 more
- Cobl (cordon-bleu WH2 repeat): (TS12, knock-in reporter) PMID:7586755
- Col2a1 (collagen, type II, alpha 1): (TS11, RNA in situ) PMID:20730911; (TS12, RNA in situ) PMID:20730911
- Ddo (D-aspartate oxidase): (TS11, RNA in situ) PMID:22008794
- Epha2 (Eph receptor A2): (TS11, immunohistochemistry) PMID:8183555; (TS14, immunohistochemistry) PMID:8183555
- Foxa2 (forkhead box A2): (TS11, RNA in situ) PMID:8375339
- Foxc1 (forkhead box C1): (TS11, RNA in situ) PMID:8375339
- Furin (furin, paired basic amino acid cleaving enzyme): (TS12, RNA in situ) PMID:9811571; (TS11, RNA in situ) PMID:9811571
- Fzd7 (frizzled class receptor 7): (TS11, RNA in situ) PMID:17576136
- Gal (galanin and GMAP prepropeptide): (TS12, RNA in situ) PMID:18773496; (TS11, RNA in situ) PMID:18773496
- Grik3 (glutamate receptor, ionotropic, kainate 3): (TS11, RNA in situ) PMID:22008794
- Gsc (goosecoid homeobox): (TS12, knock-in reporter) PMID:17127040
- Hgf (hepatocyte growth factor): (TS11, RNA in situ) PMID:8631159
- Krt19 (keratin 19): (TS11, knock-in reporter) PMID:11062258; (TS13, knock-in reporter) PMID:11062258
- Lhx1 (LIM homeobox protein 1): (TS11, RNA in situ) PMID:7904966; (TS11, immunohistochemistry) PMID:26494787
- Nck2 (non-catalytic region of tyrosine kinase adaptor protein 2): (TS13, knock-in reporter) PMID:12808099
- Nodal (nodal growth differentiation factor): (TS11, knock-in reporter) PMID:9598342; (TS12, knock-in reporter) PMID:10964471; 1 more
- Nog (noggin): (TS11, RNA in situ) PMID:19393343; (TS12, RNA in situ) PMID:19393343
- Notch1 (notch 1): (TS11, RNA in situ) PMID:8645602
- Notch2 (notch 2): (TS11, RNA in situ) PMID:8645602
- Prox1 (prospero homeobox 1): (TS13, knock-in reporter) PMID:12351178
- Rfx2 (regulatory factor X, 2 (influences HLA class II expression)): (TS11, knock-in reporter) PMID:26248850
- Sdc1 (syndecan 1): (TS12, immunohistochemistry) PMID:1765004
- Shh (sonic hedgehog signaling molecule): (TS12, immunohistochemistry) PMID:8610012; (TS12, RNA in situ) PMID:32628936; 8 more
- Shisa2 (shisa family member 2): (TS12, RNA in situ) PMID:16773659
- Sox9 (SRY (sex determining region Y)-box 9): (TS11, RNA in situ) PMID:9119111
- T (brachyury, T-box transcription factor T): (TS12, RNA in situ) PMID:8069909; (TS12, RNA in situ) PMID:1821859; 9 more
- Tgfb2 (transforming growth factor, beta 2): (TS13, RNA in situ) PMID:1373953
- Zeb1 (zinc finger E-box binding homeobox 1): (TS12, knock-in reporter) PMID:16598713; (TS11, knock-in reporter) PMID:16598713

Identifier: EMAPA:16101
Parent terms: part of chordamesoderm
